innate immune response variant
Caenorhabditis elegans, WormBase phenotype annotations

Animals exhibit variations in their defense responses that are mediated by germline encoded components that directly recognize components of potential pathogens.

Identifier: WBPhenotype:0002164
Parent terms: is a organism pathogen response variant
Child terms with annotated genes: pathogen induced antimicrobial gene expression variant (352); pathogen infection clearance variant (5)
Further genes annotated only to more specific terms: 357

Genes whose perturbation gives this phenotype (2):
- skpo-1 (Peroxidase skpo-1): (allele) WBPaper00044963
- fic-1 (Protein adenylyltransferase fic-1): (allele) WBPaper00049562
